Organism: Rattus norvegicus
Source: miEAA, GO Annotations indirect mature

microRNAs (8):
rno-miR-128-3p rno-miR-146a-5p rno-miR-24-3p rno-miR-298-5p rno-miR-29a-3p rno-miR-29b-3p rno-miR-29c-3p rno-miR-497-5p

microRNA set: exocytosis (GO:0006887)
